# Nasal polyposis familial

Organism: Homo sapiens
Source: Enrichr library Rare Diseases AutoRIF Gene Lists
Set type: genes associated with a disease
Resource: https://amp.pharm.mssm.edu/geneshot/

Genes (153):
HP, RORC, ADAM10, DSG1, MSN, KY, LGALS4, FGF7, IL33, FAU, PLG, RPE, IL18, CASP1, POSTN, FOXP3, TFF1, TFF2, NPS, FAP, CRLF2, PTGS2, AMT, LGALS1, NOD1,
CCR3, EIF4E, SCGB1D4, SCGB3A2, FGG, MAL, CFP, SCGB3A1, KIT, CYP11B1, ALAD, DNAI1, SIRT6, FGFR2, BPIFA1, CASP8, HLA-DRB1, IL12A, AQP1, SOD3, MYC, CFTR, CYP2R1, MBP, ADAM17,
TSLP, CCL5, SCGB1A1, LGALS3, RIGI, CCL26, KDR, SOD2, IL33R, TGFB1, IL25, IL6, IL13, SCGB1D2, HLA-DRA, EBI3, DHX58, CD244, IL10, NLRP3, TGFB2, ICAM1, RNASE3, VEGFC, CYP27B1,
CCL2, SCGB1D1, SCGB2A2, PDE4D, FAS, SCGB1C1, NFAM1, CA2, CD4, IFIH1, XIAP, DUOX1, EPCAM, HLCS, SAG, MUC1, IFNG, MARS1, BAD, BCL2L1, ITCH, PIGF, NOD2, HLA-DQB1, AQP7,
VEGFA, IL4, IL17C, NRP2, SYK, GDF2, AQP5, BICD2, RET, TTR, CYP11A1, ADM, DSG3, LGALS9, MMP1, CCL24, CCL11, BCL2, ACVRL1, SLC5A1, VDR, TBX21, TNFSF13B, VEGFB, STK11,
DUOX2, CYP24A1, SMAD4, LIPA, MSRA, TFF3, NRP1, SOD1, TNF, CD48, BID, RORA, GATA3, CXCL12, BAX, CXCL2, TAP2, HLA-DQA1, SCGB2A1, BIRC5, PRKCA, BIRC7, AQP4, CXCL8, AQP3,
CASP3, HMGB1, AQP11
